Organism: Mus musculus
Source: Alliance of Genome Resources curated wild-type expression
Aspect: anatomical structure

Genes expressed here (10):
- Hoxc6 (homeobox C6): (TS19, RNA in situ) PMID:26450967
- Cdkn1c (cyclin dependent kinase inhibitor 1C): (TS19, immunohistochemistry) PMID:16899237
- Isl1 (ISL1 transcription factor, LIM/homeodomain): (TS19, knock-in reporter) PMID:23906961
- Smad9 (SMAD family member 9): (TS19, immunohistochemistry) PMID:20522595
- Hoxa6 (homeobox A6): (TS19, RNA in situ) PMID:26450967
- Wwtr1 (WW domain containing transcription regulator 1): (TS19, immunohistochemistry) PMID:40081783
- Smad1 (SMAD family member 1): (TS19, immunohistochemistry) PMID:20522595
- Plagl1 (pleiomorphic adenoma gene-like 1): (TS19, RNA in situ) PMID:21305342
- Smad5 (SMAD family member 5): (TS19, immunohistochemistry) PMID:20522595
- Hoxb6 (homeobox B6): (TS19, RNA in situ) PMID:26450967

Structure: pancreas primordium mesenchyme
Identifier: EMAPA:35648
Parent terms: is a foregut-midgut junction mesenchyme; part of pancreas primordium
